Gene list: Lung V2 (HLCA)-ann Finest level-Multiciliated (Nasal)
Species: Homo sapiens
Database: Enrichr library Azimuth 2023
Set type: marker genes of a cell type
Resource: https://azimuth.hubmapconsortium.org/

Genes (9):
CAPS, CIMAP1B, CIMAP3, DNALI1, EFHC1, PIERCE1, ROPN1L, RSPH1, TMEM190
